Organism: Mus musculus
Source: miEAA, GO Annotations indirect mature

microRNAs (17):
- mmu-miR-1187
- mmu-miR-1198-5p
- mmu-miR-297a-5p
- mmu-miR-297b-5p
- mmu-miR-297c-5p
- mmu-miR-329-3p
- mmu-miR-362-3p
- mmu-miR-466a-5p
- mmu-miR-466d-5p
- mmu-miR-466e-5p
- mmu-miR-466i-3p
- mmu-miR-466i-5p
- mmu-miR-466k
- mmu-miR-466l-5p
- mmu-miR-466p-5p
- mmu-miR-511-3p
- mmu-miR-669d-5p

microRNA set: regulation of gap junction assembly (GO:1903596)
